# Nucleotide-sugar Metabolic Process (GO:0009225)

Organism: Homo sapiens
Source: Enrichr library GO Biological Process 2026
Set type: genes annotated to a Gene Ontology biological process
Resource: http://www.geneontology.org/

Genes (12):
- B4GALNT2 (beta-1,4-N-acetyl-galactosaminyltransferase 2 (SID blood group))
- CSGALNACT1 (chondroitin sulfate N-acetylgalactosaminyltransferase 1)
- ENTPD5 (ectonucleoside triphosphate diphosphohydrolase 5)
- EXTL2 (exostosin like glycosyltransferase 2)
- FUT8 (fucosyltransferase 8)
- GALT (galactose-1-phosphate uridylyltransferase)
- GFUS (GDP-L-fucose synthase)
- GMDS (GDP-mannose 4,6-dehydratase)
- GMPPB (GDP-mannose pyrophosphorylase B)
- PARG (poly(ADP-ribose) glycohydrolase)
- SLC35A3 (solute carrier family 35 member A3)
- UGP2 (UDP-glucose pyrophosphorylase 2)
